# Notch4 (notch 4)

Organism: Mus musculus
Source: RegNetwork

Targets (41):
- Notch2 (notch 2)
- Hey1 (hairy/enhancer-of-split related with YRPW motif 1)
- Mfng (MFNG O-fucosylpeptide 3-beta-N-acetylglucosaminyltransferase)
- Aph1b (aph1 homolog B, gamma secretase subunit)
- Rfng (RFNG O-fucosylpeptide 3-beta-N-acetylglucosaminyltransferase)
- Notch1 (notch 1)
- Jag2 (jagged 2)
- Aph1a (aph1 homolog A, gamma secretase subunit)
- Pofut1 (protein O-fucosyltransferase 1)
- Dvl2 (dishevelled segment polarity protein 2)
- Psen2 (presenilin 2)
- Rbpjl (recombination signal binding protein for immunoglobulin kappa J region-like)
- Psen1 (presenilin 1)
- Adam10 (a disintegrin and metallopeptidase domain 10)
- Dtx3l (deltex 3-like, E3 ubiquitin ligase)
- Notch3 (notch 3)
- Dtx3 (deltex 3, E3 ubiquitin ligase)
- Maml3 (mastermind like transcriptional coactivator 3)
- Dll1 (delta like canonical Notch ligand 1)
- Numbl (numb-like)
- Poglut1 (protein O-glucosyltransferase 1)
- Dtx1 (deltex 1, E3 ubiquitin ligase)
- Dll4 (delta like canonical Notch ligand 4)
- Adam17 (a disintegrin and metallopeptidase domain 17)
- Numb (NUMB endocytic adaptor protein)
- Vegfa (vascular endothelial growth factor A)
- Dvl1 (dishevelled segment polarity protein 1)
- Lfng (LFNG O-fucosylpeptide 3-beta-N-acetylglucosaminyltransferase)
- Snw1 (SNW domain containing 1)
- Jag1 (jagged 1)
- Dtx4 (deltex 4, E3 ubiquitin ligase)
- Rbpj (recombination signal binding protein for immunoglobulin kappa J region)
- Dvl3 (dishevelled segment polarity protein 3)
- Maml1 (mastermind like transcriptional coactivator 1)
- Dtx2 (deltex 2, E3 ubiquitin ligase)
- Psenen (presenilin enhancer gamma secretase subunit)
- Ncstn (nicastrin)
- Nfatc2 (nuclear factor of activated T cells, cytoplasmic, calcineurin dependent 2)
- Dll3 (delta like canonical Notch ligand 3)
- Krit1 (KRIT1, ankyrin repeat containing)
- Aph1c (aph1 homolog C, gamma secretase subunit)
